4-hydroxysphinganine ceramide fatty acyl 2-hydroxylase activity
Gallus gallus, Gene Ontology annotations

Catalysis of the reaction: an N-(1,2 saturated acyl)-(4R)-hydroxysphinganine + 2 Fe(II)-[cytochrome b5] + 2 H+ + O2 = an N-(2R-hydroxyacyl)-4R-hydroxysphinganine + 2 Fe(III)-[cytochrome b5] + H2O.

Identifier: GO:0120521
Parent terms: is a fatty acid 2-hydroxylase activity
Aspect: molecular function
Evidence codes: IEA electronic annotation

Genes annotated directly (1):
- FA2H (fatty acid 2-hydroxylase): enables, IEA
